urinary bladder smooth muscle contraction
Sus scrofa, Gene Ontology annotations

A process in which force is generated within smooth muscle tissue, resulting in a change in muscle geometry. This process occurs in the urinary bladder. Force generation involves a chemo-mechanical energy conversion step that is carried out by the actin/myosin complex activity, which generates force through ATP hydrolysis. The urinary bladder is a musculomembranous sac along the urinary tract.

Identifier: GO:0014832
Parent terms: is a urinary tract smooth muscle contraction
Aspect: biological process
Evidence codes: IEA electronic annotation; IMP mutant phenotype

Genes annotated directly (2):
- ATP2B4 (ATPase plasma membrane Ca2+ transporting 4): involved in, IEA
- BDKRB2 (bradykinin receptor B2): involved in, IMP PMID:23846981
